# MP_ABNORMAL_CARBON_DIOXIDE_PRODUCTION

Organism: Mus musculus
Source: MSigDB 2026.2.Mm, Mammalian Phenotype Ontology

deviation from the normal rate at which carbon dioxide leaves the blood and enters the alveolar gas

Members (56):
- Adam29 (a disintegrin and metallopeptidase domain 29)
- Adck2 (aarF domain containing kinase 2)
- Adgra1 (adhesion G protein-coupled receptor A1)
- Adipoq (adiponectin, C1Q and collagen domain containing)
- Agpat2 (1-acylglycerol-3-phosphate O-acyltransferase 2)
- Akap9 (A kinase anchor protein 9)
- Akt1 (Akt serine/threonine kinase 1)
- Alkal2 (ALK and LTK ligand 2)
- Arv1 (ARV1 homolog, fatty acid homeostasis modulator)
- Bscl2 (BSCL2 lipid droplet biogenesis associated, seipin)
- C1qtnf2 (C1q and tumor necrosis factor related protein 2)
- Ccny (cyclin Y)
- Ceacam2 (CEA cell adhesion molecule 2)
- Ces1g (carboxylesterase 1G)
- Chd7 (chromodomain helicase DNA binding protein 7)
- Clstn3 (calsyntenin 3)
- Cox7a2l (cytochrome c oxidase subunit 7A2 like)
- Cspg4 (chondroitin sulfate proteoglycan 4)
- Eprs1 (glutamyl-prolyl-tRNA synthetase 1)
- Foxo1 (forkhead box O1)
- Fto (FTO alpha-ketoglutarate dependent dioxygenase)
- Gcgr (glucagon receptor)
- Gm26330 (predicted gene, 26330)
- Gnas (GNAS complex locus)
- Gpat3 (glycerol-3-phosphate acyltransferase 3)
- Gpr50 (G-protein-coupled receptor 50)
- Gyg1 (glycogenin 1)
- Hba-a1 (hemoglobin alpha, adult chain 1)
- Hif1an (hypoxia-inducible factor 1, alpha subunit inhibitor)
- Immt (inner membrane protein, mitochondrial)
- Ins2 (insulin II)
- Lepr (leptin receptor)
- Mark4 (MAP/microtubule affinity regulating kinase 4)
- Ncoa3 (nuclear receptor coactivator 3)
- Ncor2 (nuclear receptor co-repressor 2)
- Neu2 (neuraminidase 2)
- Nos1 (nitric oxide synthase 1, neuronal)
- Nr2c2 (nuclear receptor subfamily 2, group C, member 2)
- Nsun2 (NOL1/NOP2/Sun domain family member 2)
- Oma1 (OMA1 zinc metallopeptidase)
- Opn3 (opsin 3)
- Pitrm1 (pitrilysin metallepetidase 1)
- Ppa1 (pyrophosphatase (inorganic) 1)
- Ppp1r3g (protein phosphatase 1, regulatory subunit 3G)
- Rad18 (RAD18 E3 ubiquitin protein ligase)
- Rps6kb1 (ribosomal protein S6 kinase B1)
- Samd4 (sterile alpha motif domain containing 4)
- Selenov (selenoprotein V)
- Serpina3c (serine (or cysteine) peptidase inhibitor, clade A, member 3C)
- Sirt3 (sirtuin 3)
- Slc13a5 (solute carrier family 13 (sodium-dependent citrate transporter), member 5)
- Slurp1 (secreted Ly6/Plaur domain containing 1)
- Smad2 (SMAD family member 2)
- Timp3 (tissue inhibitor of metalloproteinase 3)
- Twnk (twinkle mtDNA helicase)
- Zfp217 (zinc finger protein 217)

Exact source: MP:0008962
